Organism: Homo sapiens
Source: Enrichr library Jensen COMPARTMENTS
Set type: proteins located in a subcellular compartment
Resource: http://compartments.jensenlab.org/

Genes (13):
MAPT DCD APCS TAGLN3 SNCB FLNA PINK1 SNCA PXN PIK3C2A PRKN TARDBP PARK7

Set: Fibrillary inclusion
